# alternating hemiplegia of childhood

Organism: Drosophila melanogaster
Source: Alliance of Genome Resources disease annotations
Evidence codes: IEA electronic annotation

A hemiplegia characterized by recurrent episodes of temporary weakness or complete paralysis on one or both sides of the body.

Associated genes (1):
- Atpalpha (Na pump alpha subunit): implicated via orthology, IEA based on ATP1A2 (Hsa), ATP1A3 (Hsa), Atp1a3 (Mmu)

Identifier: DOID:0050635
Synonyms: AHC; alternating hemiplegia; alternating hemiplegia syndrome
Parent terms: is a hemiplegia
